# Spinal muscular atrophy with respiratory distress type 1

Organism: Homo sapiens
Source: Orphanet rare diseases and associated genes

Spinal muscular atrophy with respiratory distress type 1 is a rare genetic motor neuron disease characterized by severe respiratory distress/respiratory failure in association with diaphragmatic eventration and palsy, as well as progressive, symmetrical, distal-to-proximal muscle weakness and atrophy (in lower limbs especially). Patients typically have a history of intrauterine growth retardation, low birth weight, feeble cry, weak suck and failure to thrive and present with inspiratory stridor, recurrent episodes of dyspnea or apnea, cyanosis and absent deep tendon reflexes. Kyphosis/scoliosis, foot deformities and joint contractures are frequently associated features.

Associated genes (1):
- IGHMBP2 (immunoglobulin mu DNA binding protein 2): disease-causing germline mutation(s), PMID:11528396

Identifier: ORPHA:98920
Parent terms: is a Autosomal recessive distal hereditary motor neuropathy
